Phenotype: Follicular thyroid carcinoma
Species: Homo sapiens
Database: Human Phenotype Ontology gene annotations
Description: The presence of an follicular adenocarcinoma of the thyroid gland.
Identifier: HP:0006731
Parent terms: is a Thyroid carcinoma

Genes with this phenotype in their diseases (10):
- FOXE1 (forkhead box E1): Familial papillary or follicular thyroid carcinoma (ORPHA:319487, very frequent)
- HABP2 (hyaluronan binding protein 2): Familial papillary or follicular thyroid carcinoma (ORPHA:319487, very frequent)
- HRAS (HRas proto-oncogene, GTPase): thyroid cancer, nonmedullary, 2 (OMIM:188470)
- MINPP1 (multiple inositol-polyphosphate phosphatase 1): Familial papillary or follicular thyroid carcinoma (ORPHA:319487, very frequent); thyroid cancer, nonmedullary, 2 (OMIM:188470)
- NRAS (NRAS proto-oncogene, GTPase): thyroid cancer, nonmedullary, 2 (OMIM:188470)
- PDE11A (phosphodiesterase 11A): Carney complex (ORPHA:1359, very rare)
- PRKAR1A (protein kinase cAMP-dependent type I regulatory subunit alpha): Carney complex (ORPHA:1359, very rare)
- PTEN (phosphatase and tensin homolog): Cowden syndrome (ORPHA:201, occasional)
- SRGAP1 (SLIT-ROBO Rho GTPase activating protein 1): thyroid cancer, nonmedullary, 2 (OMIM:188470)
- TG (thyroglobulin): thyroid dyshormonogenesis 3 (OMIM:274700, 1/4)
